Organism: Homo sapiens
Source: Enrichr library CCLE Proteomics 2020
Set type: proteins with high abundance in a cell line or tissue by mass spectrometry
Resource: https://portals.broadinstitute.org/ccle

Genes (462):
FYN RMP64 RAB38 CTNNBL1 RB1CC1 SLC25A6 MAP3K11 ZCRB1 MOXD1 FZR1 ZCCHC17 SLC35B3 RPF1 FBL DDX54 RPP38 STX7 RAB32 PRIM1 PLSCR4 ILF3 TAF9B CDK8 PLD1 POLR1A
ERO1B ATM COP1 PALS2 SLC37A3 TXNDC5 ZBTB11 MCTP2 DDX41 SPCS1 PCOLCE2 KMT5A INTS2 CENPU POT1 TOPBP1 SAMM50 GNL3 HACD3 ADGRA3 CABLES1 CREB3L2 ICAM1 SETDB2 SCARB1
WDR36 ZNF800 ZEB2 TCN1 SNRPE ATF6B SLC25A14 DLGAP1 TIMM44 RBMX2 UTP20 DDX27 LYRM4 SPIN3 NOP56 POLR3A PPP1R18 SLC66A3 CLN6 GDAP2 QPCTL GYPC ABHD6 AHCYL1 GSTO1
VPS13D TMEM201 PENK STN1 GTPBP10 TAF1C WRNIP1 ZBTB38 TMEM209 CENPN PPIB ANKRD11 GTF2H4 FARS2 CENPP BNC2 ABHD17A ATXN7 NOC4L MRPL51 MTFMT SMARCD1 MINDY2 SART3 RAB7A
RRP1 DNAJC13 COX14 HEXA POM121C GPR180 RRP15 NAIP POLM MTERF3 NOL12 QTRT2 POP4 INTS1 TMTC2 ARHGAP11A H2BC14 MTFP1 MCM3AP TTYH2 GPAT4 HOXC4 TAF1B SPICE1 FERMT3
ITPKB POLR1C SNX8 RNF17 PMEL MRPL3 CCDC141 BLM ITGA7 CR1 PLXNA4 CENPB EPB41L3 SC5D TSPO ZNF24 EDEM1 SLC6A8 POLR1E INTS5 CDK3 LONP1 LAMA4 RASSF3 MCUR1
ERCC3 LRRCC1 CCNH PIGB ECM1 RENBP BST1 PRPH MAD2L1BP SLC25A36 NUP205 CSNK1D CCNB2 SH3PXD2B TMEM181 INTS10 UTP11 SEMA5B MORC3 DHX33 GARS1 MAGED2 CMSS1 PRC1 PLXNB3
MNAT1 INO80 CD81 LUM ABCA5 MARK4 MYO9A DYNC2H1 TOE1 RBL1 MLANA AHCTF1 NUP107 EOGT WRN WARS2 SLC24A5 ETS1 MIMS2 PBX2 TYRP1 TSPAN4 TRO ZNF316 TFAP2B
DHX37 TMEM230 RPUSD3 GTF2H2 PTPRD MAGEA10 RMND1 HMG20B TOMM5 E4F1 UTP3 ST3GAL4 RSL24D1 GTPBP4 TRMT10C RRP9 SLC25A30 SVIP C9orf40 LTAP1 NUP133 POLG PES1 PRP4K MTHFD1L
PUM3 BRI3 TBX2 CCDC134 MYBBP1A OMA1 MRPL45 PHC2 EIF2AK4 MUCL3 RRP8 FGF13 NOM1 INTS7 PCED1B RIOX2 JAKMIP1 SUN2 NUP155 FMN1 TRABD ST3GAL5 NKAP PRKD3 INTS6
FAM151A KSR2 FXR1 TDRD3 MYCL PBK RPP14 NDUFB4 POGK AURKAIP1 SCARF2 PIAS4 MRPL16 USP36 ZNF654 LETMD1 MYO3A CDK7 RPL23 ARIH1 POU3F2 JAM3 SMCHD1 PDE3A CPOX
GTF2H3 SEMA3E SEMA3D KIAA1614 DHX16 CENPE IDH3G TANGO2 C15orf61 ANKRD13C FASTKD4 MORC4 TBC1D16 TBC1D2B MLIP DDX56 PSAPL1 TRMT2A REEP4 INO80B AFG3L2 MRTO4 MRPL33 FGD5 TEAD2
OCA2 CARS2 DOCK7 POM121 SACS RNF216 CEBPZ INTS9 IL1RAP UBR5 HCFC2 NOP58 POLR1F ACTR8 FGL2 MOB3C CDH8 TMEM177 ARL6IP5 GOLT1B PAK1IP1 SLC25A31 ANKRD54 SLC25A42 PRAME
TEAD1 ATAD3A SHPRH PRKDC STOML1 B3GLCT ABT1 NOTUM NPR1 RPL7L1 KIAA0319L GPR143 RAB8B RPUSD4 ESCO1 BRPF3 RNMT ADNP2 RGPD2 MIEF2 TMC1 ARMCX3 PLCE1 TIMMDC1 DDR2
SMIM13 C19orf53 CLCN7 SYDE2 ONECUT2 ZMYM5 MECP2 TSLIG3B HBG1 SENP3 WDR46 LARP7 ST3GAL6 PAG1 UTP25 INTS4 INTS11 ACHE MEPCE SMIM12 MME ORM2 APOO SOX10 NIFK
TFE3 CDK17 SI INTS12 EFTUD2 POP1 GTF2H1 NOP14 CA14 VANGL2 ERCC2 DDX55 GGNBP2 GK DKC1 POLR1G CDK2 RPP30 TPCN2 NSA2 GZF1 RBM28 ICE2 POLR3F CALU
GCNT2 POLR1B WIPI1 MTA2 KDM4D IL1R2 NOP16 MAP2K5 POLA1 PDIA5 SDC3 BCL2L14 IGLL5 CLK3 SH2D5 TYR TMEM128 MAFF CHD1 HMGN2 CYP2U1 TFAP2A ZBTB24 LZTS1 HACL1
SLC67A1 FBXW11 HPS4 PRIM2 SUGP2 PCDHB16 PTPDC1 MT-ND4 SLC43A3 DDX51 NKD1 NOC3L POP5 CACTIN PPAN DCT CPTP PROS1 LIG3 MAGED4 BACE2 RAMAC GALNT2 ACO2 TRPM7
WDR47 NKRF AP1S2 SGCD BYSL CPNE6 SNAP47 MRPS24 RRS1 XAB2 SNAP23 CELF4

Gene set: COLO741 SKIN TenPx11
